Organism: Homo sapiens
Source: Human Phenotype Ontology gene annotations

Genes with this phenotype in their diseases (1):
- CARD9 (caspase recruitment domain family member 9): predisposition to invasive fungal disease due to CARD9 deficiency (OMIM:212050, 13/17)

Phenotype: Deep dermatophytosis
A type of invasive dermatophyte infection of the deep dermis characterized by extensive dermal infiltration by fungal elements.
Identifier: HP:0032515
Parent terms: is a Severe dermatophyte infection
